HT-115
Homo sapiens, Harmonizome dataset Sanger Dependency Map Cancer Cell Line Proteomics

cell line derived from Colorectal Carcinoma Tumour (Cell Model Passports, SIDM00534)

Link: https://cellmodelpassports.sanger.ac.uk/passports/SIDM00534
Set type: cell line
Association: gene-cell line associations by differential expression of genes across cell lines
Measurement: protein expression by mass spectrometry

Higher abundance (99):
GCC2, CHMP2B, ALG13, CENPK, NPM1, TSPAN8, EXOSC7, CAMSAP2, C1QBP, MUC12, SLC12A2, RSRC1, MTOR, SURF6, TNS4, CHCHD3, DNTTIP2, PTRH1, EPS8L3, DENND4C, UTP23, DIABLO, PLS1, CASP8AP2, MRPL12,
SNX4, CHURC1, LOC105374084, ECHS1, PSMD10, GOLGA1, CBX3, MRRF, EDN3, PPHLN1, TMF1, MSTO1, COA6, MST1R, EPS8, MED10, LGALS3, ENDOG, RRP36, EIF4G3, LSM8, NPM3, POLR1D, CSNK2A2, CYCS,
FAT1, GHITM, OR52N2, ABHD11, POP7, POLR2D, NOP14, IL1RAP, FIS1, M6PR, EXOSC8, SBNO1, POF1B, MPHOSPH10, HSPE1, NPAT, TXN, MRPL54, MUC13, CIB1, MYCBP, RPS19P3, GRPEL1, ACBD5, CADM1,
CRCP, CNPY2, VPS41, ARHGEF1, TEX264, SIRPA, MALSU1, NDUFAB1, CHD6, LIN7C, GADD45GIP1, RPAP1, COX19, MYH14, MRPL50, FAM193B, MRPL53, DDAH1, UQCRH, CMC2, MISP, ZNF512, VSNL1, COA7

Lower abundance (98):
- ACLY (ATP citrate lyase)
- AGL (amylo-alpha-1,6-glucosidase and 4-alpha-glucanotransferase)
- ALDH5A1 (aldehyde dehydrogenase 5 family member A1)
- ANO1 (anoctamin 1)
- ARHGAP17 (Rho GTPase activating protein 17)
- ARID5B (AT-rich interaction domain 5B)
- ASCL3 (achaete-scute family bHLH transcription factor 3)
- BCAM (basal cell adhesion molecule (Lutheran blood group))
- BCAR1 (BCAR1 scaffold protein, Cas family member)
- BCAS1 (brain enriched myelin associated protein 1)
- BOLA1 (bolA family member 1)
- CACNA2D1 (calcium voltage-gated channel auxiliary subunit alpha2delta 1)
- CBL (Cbl proto-oncogene)
- CCNY (cyclin Y)
- CDK5RAP1 (CDK5RAP1 mitochondrial tRNA methylthiotransferase)
- CENPB (centromere protein B)
- CLASP1 (cytoplasmic linker associated protein 1)
- CLPB (ClpB family mitochondrial disaggregase)
- COG6 (component of oligomeric golgi complex 6)
- COLEC12 (collectin subfamily member 12)
- COPS6 (COP9 signalosome subunit 6)
- CRTAP (cartilage associated protein)
- CRTC2 (CREB regulated transcription coactivator 2)
- CSF3 (colony stimulating factor 3)
- CSNK2B (casein kinase 2 beta)
- CSTF2T (cleavage stimulation factor subunit 2 tau variant)
- CTSL (cathepsin L)
- CUL5 (cullin 5)
- DNAJC13 (DnaJ heat shock protein family (Hsp40) member C13)
- DPP9 (dipeptidyl peptidase 9)
- ERLEC1 (endoplasmic reticulum lectin 1)
- EXOC5 (exocyst complex component 5)
- FBXO22 (F-box protein 22)
- FDFT1 (farnesyl-diphosphate farnesyltransferase 1)
- GNAI2 (G protein subunit alpha i2)
- GNB3 (G protein subunit beta 3)
- HEATR3 (HEAT repeat containing 3)
- HNF1A (HNF1 homeobox A)
- HTATSF1 (HIV-1 Tat specific factor 1)
- IFT88 (intraflagellar transport 88)
- INTS1 (integrator complex subunit 1)
- INTS3 (integrator complex subunit 3)
- JUN (Jun proto-oncogene, AP-1 transcription factor subunit)
- KDM1A (lysine demethylase 1A)
- KIDINS220 (kinase D interacting substrate 220)
- LLGL1 (LLGL scribble cell polarity complex component 1)
- LVRN (laeverin)
- MAP4K5 (mitogen-activated protein kinase kinase kinase kinase 5)
- MBLAC2 (metallo-beta-lactamase domain containing 2)
- MTO1 (mitochondrial tRNA translation optimization 1)
- MYH1 (myosin heavy chain 1)
- NCBP1 (nuclear cap binding protein subunit 1)
- NECAB2 (N-terminal EF-hand calcium binding protein 2)
- NGLY1 (N-glycanase 1)
- NLRP1 (NLR family pyrin domain containing 1)
- NUP205 (nucleoporin 205)
- OPA3 (outer mitochondrial membrane lipid metabolism regulator OPA3)
- P4HA1 (prolyl 4-hydroxylase subunit alpha 1)
- P4HA2 (prolyl 4-hydroxylase subunit alpha 2)
- PABPC3 (poly(A) binding protein cytoplasmic 3)
- PABPC4 (poly(A) binding protein cytoplasmic 4)
- PACS1 (phosphofurin acidic cluster sorting protein 1)
- PCP4 (Purkinje cell protein 4)
- PCYOX1 (prenylcysteine oxidase 1)
- PFN2 (profilin 2)
- PGM1 (phosphoglucomutase 1)
- PHLDA1 (pleckstrin homology like domain family A member 1)
- PHPT1 (phosphohistidine phosphatase 1)
- PLA2G15 (phospholipase A2 group XV)
- PPM1F (protein phosphatase, Mg2+/Mn2+ dependent 1F)
- PPP2R5D (protein phosphatase 2 regulatory subunit B'delta)
- PPP3CA (protein phosphatase 3 catalytic subunit alpha)
- PSME4 (proteasome activator subunit 4)
- PTK2 (protein tyrosine kinase 2)
- RBM12B (RNA binding motif protein 12B)
- RBMS2 (RNA binding motif single stranded interacting protein 2)
- RPS24 (ribosomal protein S24)
- RSU1 (Ras suppressor protein 1)
- SCARB1 (scavenger receptor class B member 1)
- SIRT3 (sirtuin 3)
- SLC25A40 (solute carrier family 25 member 40)
- SLC27A3 (solute carrier family 27 member 3)
- SLC38A2 (solute carrier family 38 member 2)
- SMC6 (structural maintenance of chromosomes 6)
- SMCHD1 (structural maintenance of chromosomes flexible hinge domain containing 1)
- SNRPD1 (small nuclear ribonucleoprotein D1 polypeptide)
- STAMBP (STAM binding protein)
- SURF2 (surfeit 2)
- TBCE (tubulin folding cofactor E)
- TIMM17B (translocase of inner mitochondrial membrane 17B)
- TMEM70 (transmembrane protein 70)
- TP53BP2 (tumor protein p53 binding protein 2)
- TRA2B (transformer 2 beta homolog)
- UBE2D3 (ubiquitin conjugating enzyme E2 D3)
- UBXN2A (UBX domain protein 2A)
- ZHX2 (zinc fingers and homeoboxes 2)
- ZNF598 (zinc finger protein 598, E3 ubiquitin ligase)
- ZZZ3 (zinc finger ZZ-type containing 3)
